# SRPK3 (SRSF protein kinase 3)

Organism: Homo sapiens
Source: KEA3, ARCHS4.coexp library
Content: genes co-expressed with the kinase across public RNA-seq samples

Co-expressed genes (300):
LRRC30, TMEM233, MYBPH, CHRNB1, ANKRD39, ZNF106, PPP1R1A, CAVIN4, NOS1, RPL3L, SEMA6C, LMCD1, SGCD, POPDC3, PDE4DIP, YIPF7, GYS1, DYRK1B, MYL1, ASB15, CYB5R1, TTN, MYH7, SLC25A12, FNDC5,
CALML6, MYH7B, RAPSN, MYOZ2, JPH1, TBX15, ITGB1BP2, PLPP7, PPP1R3C, CASQ1, CORO6, SH3BGR, IDH2, P2RX6, MYL3, SLC36A2, FBXO40, MYF6, SMPX, ATP2A1, PTP4A3, IDI2, MYOM2, APOBEC2, CA3,
TMEM143, LRRC20, CARNS1, CAV3, FHL3, DND1, SPEG, PDLIM5, COX6A2, PACSIN3, DES, SYNPO2L, PROB1, PGM1, SGCA, LRRC14B, UNC45B, HSPB3, MAMSTR, CIMIP2B, MYL6B, AGL, SLC25A4, PLCD4, AGBL1,
KLHL34, MYH3, FILIP1, PKIA, LRRC2, MYADML2, MYOZ3, TNNT3, TCAP, PYGM, TMEM38A, KIF1C, BIN1, MYO18B, VGLL2, XIRP1, SCN1B, PFKFB1, KLHL40, LMOD3, ADPRHL1, ASB5, CACNA2D1, TXLNB, NDUFS1,
DMPK, COQ8A, PFKM, HRC, ZBTB47, SMTNL1, DUSP29, KBTBD13, ACTA1, MLIP, FHL1, DCAF6, KCNJ11, SVIL, TNNC1, ANKRD2, AK1, CLIC5, FBP2, GPD1L, LDB3, RPL7P3, COQ10A, SHISA4, TRDN,
PGAM2, PPP2R3B, PRICKLE4, CKM, ASB12, TRIM54, SYNPO, AMPD1, LMOD2, TCEA3, ACTN3, CAP2, YBX3, SYNPO2, LDHD, MYH2, MYH1, NEB, RASA4B, MB, CHRND, DOK7, USP13, BTBD1, CHRNG,
CACNG1, ART3, HSPB7, JPH2, NMRK2, TMEM52, MYL2, CAPN3, SCN4A, UCP3, ART1, PERM1, S100A1, ATAD3C, ABLIM2, OPTN, TMOD4, SRL, FITM1, KLHL38, HJV, PLA2G4C, CMYA5, CACNG6, CKMT2,
TRIM72, STYXL2, EEF1A2, SYPL2, MYOG, KIF13A, RASA4, DHRS7C, HHATL, PPP1R27, MYH8, MYOM3, SGCG, STBD1, MYL11, MYPN, FXYD1, MUSK, SYNM, OBSCN, MYOZ1, MYOM1, HSPB2, RHOBTB1, MYOT,
ACTN2, CLCN1, NRAP, ABRA, LRRC39, ENO3, ZYG11B, SNTA1, CLTCL1, CPT1B, MSS51, FABP3, ACHE, DUSP26, HMCN2, HSPB6, COX7A1, DDIT4L, XIRP2, ASB16, DEPTOR, RPL37, DNAJB5, MYBPC1, EMC10,
TNNI2, ATP1B4, PADI2, TRIM63, STAC3, FBXO32, ASB10, SPTB, TPM2, DUSP13B, LBX1, HSPB8, KLHL30, MUSTN1, RTN2, PRKAG3, FSD2, MAP4, KCNJ12, CSRP3, SIX1, CASQ2, ITGA7, NFIC, MAPK12,
ADSS1, ALPK3, SSPN, FYCO1, CACNA1S, MYBPC2, SLN, KLHL41, CDH15, NNT, ASB2, ANKRD23, PPP1R3A, NEXN, RILPL1, MYO18A, CFL2, KBTBD12, CAND2, SMYD1, TRIM7, PEBP4, NT5C1A, GAMT, PGPEP1L,
GRIP2, PDLIM3, RAD23A, CHCHD10, KLHL33, PPP2R3A, PRKAA2, PHKG1, TNNT1, RBM24, TACC2, LRRC38, SMTNL2, TNNC2, RYR1, ATP2A2, MACROD1, PHKA1, KLHL31, MYLK2, SETD7, TNNI1, ASB11, IL17D, SMCO1
